# GO0045742 positive regulation of epidermal growth factor receptor signaling pathway

Organism: Rattus norvegicus
Source: miEAA, miRWalk GO mature

microRNAs (1):
rno-miR-21-5p
